ZNF689 (zinc finger protein 689)
Homo sapiens, ChEA3 tissue library, lung

Content: genes co-expressed with the factor in samples of this tissue

Co-expressed genes (300):
UBE2J2, ZNF574, TMEM161A, RP11-501C14.9, UBE2F-SCLY, TIMM22, BANP, NFKBIL1, VPS33B, ANXA2R, LRRC14, RP11-305M3.2, AC016724.6, CTC-512J14.1, SAC3D1, GDI2P2, AC006539.6, IMP4, KDM2B, RPS23P6, SCT, HMGN2P39, RPS15AP12, SNRPGP10, MRPL49P1,
LCTL, RP11-895M11.2, THNSL1, PDE6G, SDHAF1, CHCHD5, RAD51, TSEN54, CTD-2062O1.1, RP11-67P15.1, SLX9P1, SNAP47, PABIR3, RP11-488C13.1, GCNA, H2AZP3, ZNF875, INKA2, RPSAP27, YPEL1, TERF1P5, RP11-118D22.3, RP11-1E1.2, CTU1, DOLPP1,
RP11-753C18.8, RP11-144C9.1, RP11-176H8.3, CBX4, RP11-72H11.1, MRPS18B, RP11-732A19.1, ZNF660, ENOPH1, ALKBH5, ACD, SLU7, GNL2, FBXW5, GOT2P3, ARID3B, ELOCP33, ELP5, GET3, SIGIRR, RAMACL, RP11-34H11.6, SRP72, HTRA2, TRAV8-3,
CASP9, RTP1, FBXL16, DMAC2, RP11-489M13.3, COMTD1, KARS1P3, TRBV1, ABHD8, RPL12P18, BATF2, CYCSP11, POLDIP3, NAIF1, DDX51, GTF2E2, SMAP1, LSM11, TSSC4, P2RX5, SNRNP40, AIPL1, F8A3, HTR7P1, PPP2CA,
AUNIP, RP1-241P17.4, RP11-6J24.3, GAL3ST1, HDAC6, ZNF283, MFNG, KCTD18, RHNO1, PELO, RPL31P33, MAP2K3, SSU72, TRAV8-4, KRTAP9-6, TRAV26-2, ARMC5, ZNF148, P2RX5-TAX1BP3, RAB39B, TRAPPC2L, RMND5B, ZNF763, MTF1, KCNJ11,
CPNE7, RP13-104F24.3, KLHL25, AC022210.2, GINS4, HAPLN3, PIP4P1, ZCCHC9, PDXP, PEX10, FAM217B, C2orf15, TAF5, SPATA31A7, RNPS1, TRIM63, TRAV1-1, FYN, RP11-598P20.5, RBM17P4, VPS18, GPRASP3, TRAV23DV6, RP11-574F21.3, CLDN16,
SUV39H1, HAVCR2, PGP, PACSIN3, NDUFA6, ZNF408, RP11-152F13.10, RP11-483G21.3, RBM8B, ACTR1A, CTD-2063L20.1, ASB11, NUDT22, BLOC1S4, ZNF48, CACNB3, CCR12P, MCM5, RPL29P25, PPP2R5D, SLX9, DENND5B, NHERF1, FKBP2, SMARCAL1,
ARMC1, ING2, ARMC6, INTS5, DNAJC9, ELP6, SUMO2P1, ZNF526, RP11-162A23.5, CCDC22, SLBP, DRG1, POP7, COMMD7, TMUB1, RP11-15J10.1, TMA7, HIF1AN, GRIK1, RPL26P37, CLPP, MIS18A, GOT2P2, TRBV12-3, STIMATE,
CRAT, MAF1, TRAV20, CCM2, DHRS13, HNRNPKP2, MUL1, BUB3, DEGS1, SHKBP1, PEX39, THAP7, BX255923.2, NRM, SLC13A1, ITPK1, WFDC8, GINS2, DAXX, UQCRFS1P1, H2AB2, CDT1, TNFAIP8, NLRX1, ZNF668,
ECHS1, TYW2, SNF8, PAF1, CLIC3, HUS1B, MCM6, GPS2, DCAF11, MSX2P1, ITGB7, SLAMF6, YRDC, WDR76, TERF2IP, CH507-9B2.9, DIABLO, CENPA, RPL13AP3, TRAJ22, TRMT2A, OGFOD1, ELAVL1, CUEDC2, MRPL20,
NENF, EIF5AL1, CHAF1A, ENDOG, RNF10, SLC25A11, TUBA4A, RNF4, UBIAD1, ABBA01000934.1, PYGO2, GGA1, RP11-240E2.2, DOHH, TMEM186, PYCR2, SLC25A6P2, BCL7B, ZNF32, NUP62, AC005752.10, PIGW, CYB561D2, TNIP2, SGO1,
RP11-1348G14.1, C1orf216, FBXL8, AVEN, BCKDK, EED, ZNF611, SPATA2, PRELID3A, ACO2, TOE1, ARSK, APEH, COPS3, SNAI3, ZNF962P, TIMM17B, GPR150, UBE2SP1, TRBV18, SFXN4, MED27, MRPL10, TSFM, KCMF1
